# clustering of voltage-gated potassium channels

Organism: Gallus gallus
Source: Gene Ontology annotations
Aspect: biological process
Evidence codes: IEA electronic annotation

The process in which voltage-gated potassium channels become localized together in high densities. In animals, voltage-gated potassium (Kv) channels are clustered beneath the myelin sheath in regions immediately adjacent to paranodes, called juxtaparanodes, and along the inner mesaxon within the internode.

Genes annotated directly (3):
- CNTN2 (contactin 2): involved in, IEA
- DLG2 (discs large MAGUK scaffold protein 2): involved in, IEA
- KCNIP2 (potassium voltage-gated channel interacting protein 2): involved in, IEA

Identifier: GO:0045163
Synonyms: clustering of voltage gated potassium channels; clustering of voltage-dependent potassium channels; Kv channel clustering; voltage-gated potassium channel clustering
Parent terms: is a neuronal ion channel clustering
